# MP:0020332 impaired leukocyte tethering or rolling

Organism: Mus musculus
Source: Enrichr library MGI Mammalian Phenotype 2017
Set type: genes associated with a phenotype

Genes (18):
Aoc3, B4gat1, Bmal1, Ccr2, Cd44, Chst4, F2rl1, F3, Fas, Fut4, Galnt1, Gcnt1, Itgam, Itgb7, Sell, Selp, Slc35c1, St3gal6
